# developmental delay, hypotonia, and impaired language

Organism: Danio rerio
Source: Alliance of Genome Resources disease annotations
Evidence codes: IEA electronic annotation

An autosomal dominant intellectual developmental disorder characterized by variably impaired intellectual development usually with hypotonia, mild motor delay, and language difficulties that has material basis in heterozygous mutation in the FBXW7 gene on chromosome 4q31.

Associated genes (1):
- fbxw7 (F-box and WD repeat domain containing 7): implicated via orthology, IEA based on FBXW7 (Hsa), ago (Dme)

Identifier: DOID:0070420
Synonyms: DEDHIL; FBXW7-RELATED CONDITION
Parent terms: is a autosomal dominant intellectual developmental disorder; is a Language Development Disorders; is a Muscle Hypotonia; is a Developmental Disabilities
